Disease: Choroid plexus cyst
Species: Homo sapiens
Database: DisGeNET, all sources
UMLS: C0338597
Class: Finding

Score 0.1 to 0.3 (7):
FH, PTPN11, ADNP, ETHE1, SETBP1, PHGDH, ZSWIM6
